# SKF-86002

Organism: Homo sapiens
Source: DSigDB
Evidence: kinase inhibitor profiling, RBC panel

Targets (1):
- CSNK1D (casein kinase 1 delta): 6.99% of control activity at 0.5uM
